Compound: BI 2536
Species: Homo sapiens
Database: DSigDB
Evidence: kinase inhibitor profiling, MRC panel

Targets (6):
- MELK (maternal embryonic leucine zipper kinase): 9.0% of control activity at 10.00uM
- CAMKK2 (calcium/calmodulin dependent protein kinase kinase 2): 14.0% of control activity at 10.00uM
- PRKD1 (protein kinase D1): 10.0% of control activity at 10.00uM
- PLK1 (polo like kinase 1): 6.0% of control activity at 0.10uM; 6.0% of control activity at 1.00uM; 7.0% of control activity at 10.00uM
- MYLK (myosin light chain kinase): 14.0% of control activity at 10.00uM
- NEK2 (NIMA related kinase 2): 4.0% of control activity at 10.00uM
